# muscle cell of abdominal 7 ventral longitudinal muscle 1

Organism: Drosophila melanogaster
Source: Alliance of Genome Resources curated wild-type expression

Any muscle cell (FBbt:00005074) that is part of some abdominal 7 ventral longitudinal muscle 1 (FBbt:00058739).

Genes expressed here (1):
- mtSSB (mitochondrial single stranded DNA-binding protein): (larval stage, protein expression) PMID:1460464

Identifier: FBbt:00000937
Synonyms: A7 VL1 cell
Parent terms: is a muscle cell of A1-7 ventral longitudinal muscle 1; is a abdominal 7 ventral longitudinal muscle cell; part of abdominal 7 ventral longitudinal muscle 1
